Compound: OLSALAZINE SODIUM
Species: Homo sapiens
Database: DGIdb

Targets (4):
- PPARG (peroxisome proliferator activated receptor gamma): agonist; ChEMBL
- ALOX5 (arachidonate 5-lipoxygenase): inhibitor; ChEMBL
- PTGS1 (prostaglandin-endoperoxide synthase 1): inhibitor; ChEMBL
- PTGS2 (prostaglandin-endoperoxide synthase 2): inhibitor; ChEMBL
